viable (part 12 of 28)
Candida albicans SC5314, Candida Genome Database phenotype annotations

The ability to grow under standard growth conditions. For S. cerevisiae, this means that visible colonies are formed from single cells on complete glucose medium (YPD) plates at 30 deg C under normal atmospheric conditions.

Identifier: APO:0000113
Parent terms: is a essentiality
Child terms with annotated genes: viable (caspofungin) (8); viable (L-lysine) (1); viable (fluconazole) (1); viable (adenine) (1)
Aspect: observable

Genes whose perturbation gives this phenotype, continued:
- CAALFM_C209290WA: null, haploid, large-scale survey, synthetic complete medium (SDC), 30 deg PMID:30377286
- ERG27 (3-keto-steroid reductase): null, heterozygous diploid, classical genetics PMID:15552648; null, heterozygous diploid, large-scale survey PMID:17604452; null, heterozygous diploid, classical genetics PMID:16607011; 1 more
- CAALFM_C401460CA: null, haploid, large-scale survey, synthetic complete medium (SDC), 30 deg PMID:30377286; null, homozygous diploid, systematic mutation set PMID:20543849
- CAALFM_C501420WA: null, haploid, large-scale survey, synthetic complete medium (SDC), 30 deg PMID:30377286
- CAALFM_CR06520CA: null, heterozygous diploid, large-scale survey PMID:17604452; repressible, homozygous diploid, large-scale survey, under repressive conditions PMID:34764269; null, haploid, large-scale survey, synthetic complete medium (SDC), 30 deg PMID:30377286
- CAALFM_CR03130WA (uncharacterized protein): null, haploid, large-scale survey, synthetic complete medium (SDC), 30 deg PMID:30377286
- BMT5: null, haploid, large-scale survey, synthetic complete medium (SDC), 30 deg PMID:30377286; null, homozygous diploid, classical genetics, rich medium, wild-type growth rate PMID:18234669
- CAALFM_C110350CA: null, haploid, large-scale survey, synthetic complete medium (SDC), 30 deg PMID:30377286; null, homozygous diploid, classical genetics PMID:20384695; null, heterozygous diploid, large-scale survey PMID:17604452
- CAALFM_CR08940WA: null, heterozygous diploid, large-scale survey PMID:17604452; null, homozygous diploid, systematic mutation set PMID:14663094
- TEF4: null, haploid, large-scale survey, synthetic complete medium (SDC), 30 deg PMID:30377286
- CAALFM_C701680CA: null, haploid, large-scale survey, synthetic complete medium (SDC), 30 deg PMID:30377286
- LIP3: null, haploid, large-scale survey, synthetic complete medium (SDC), 30 deg PMID:30377286; null, homozygous diploid, systematic mutation set PMID:20543849; null, heterozygous diploid, large-scale survey PMID:17604452
- CAALFM_CR08450CA: null, haploid, large-scale survey, synthetic complete medium (SDC), 30 deg PMID:30377286
- CHS7: null, heterozygous diploid, large-scale survey PMID:17604452; null, homozygous diploid, systematic mutation set PMID:20543849; null, haploid, large-scale survey, synthetic complete medium (SDC), 30 deg PMID:30377286; 2 more
- ROB1: null, haploid, large-scale survey, synthetic complete medium (SDC), 30 deg PMID:30377286; null, homozygous diploid, classical genetics PMID:22073120
- MEC1: null, homozygous diploid, classical genetics PMID:21511048; null, haploid, large-scale survey, synthetic complete medium (SDC), 30 deg PMID:30377286; null, heterozygous diploid, large-scale survey PMID:17604452; 2 more
- PEP1: null, haploid, large-scale survey, synthetic complete medium (SDC), 30 deg PMID:30377286
- DAM1: null, haploid, large-scale survey, synthetic complete medium (SDC), 30 deg PMID:30377286
- CAALFM_C600680CA: null, haploid, large-scale survey, synthetic complete medium (SDC), 30 deg PMID:30377286
- ACO1: null, heterozygous diploid, large-scale survey PMID:17604452
- CAALFM_C404800WA: null, haploid, large-scale survey, synthetic complete medium (SDC), 30 deg PMID:30377286; null, homozygous diploid, systematic mutation set PMID:20543849
- MCI4: repressible, homozygous diploid, large-scale survey, under repressive conditions PMID:34764269; null, homozygous diploid, systematic mutation set PMID:20543849; null, haploid, large-scale survey, synthetic complete medium (SDC), 30 deg PMID:30377286
- PAM17: null, haploid, large-scale survey, synthetic complete medium (SDC), 30 deg PMID:30377286; null, heterozygous diploid, large-scale survey PMID:17604452
- CAALFM_C110820CA: null, heterozygous diploid, large-scale survey PMID:17604452; null, haploid, large-scale survey, synthetic complete medium (SDC), 30 deg PMID:30377286
- RPL24A: null, haploid, large-scale survey, synthetic complete medium (SDC), 30 deg PMID:30377286
- CAALFM_C501590WA: null, haploid, large-scale survey, synthetic complete medium (SDC), 30 deg PMID:30377286
- HMS1: null, homozygous diploid, classical genetics PMID:23526879; null, haploid, large-scale survey, synthetic complete medium (SDC), 30 deg PMID:30377286
- MGE1: null, heterozygous diploid, large-scale survey PMID:17604452
- CAALFM_C703760WA: null, haploid, large-scale survey, synthetic complete medium (SDC), 30 deg PMID:30377286
- CAALFM_C112000CA: null, haploid, large-scale survey, synthetic complete medium (SDC), 30 deg PMID:30377286
- PTP1: null, haploid, large-scale survey, synthetic complete medium (SDC), 30 deg PMID:30377286; null, homozygous diploid, classical genetics PMID:18708562; null, heterozygous diploid, large-scale survey PMID:17604452; 2 more
- DBP6: null, heterozygous diploid, large-scale survey PMID:17604452
- CAALFM_C400050WA: null, haploid, large-scale survey, synthetic complete medium (SDC), 30 deg PMID:30377286; repressible, homozygous diploid, large-scale survey, under repressive conditions PMID:34764269
- CAALFM_CR03710CA: null, haploid, large-scale survey, synthetic complete medium (SDC), 30 deg PMID:30377286; null, heterozygous diploid, large-scale survey PMID:17604452
- CAALFM_C403810WA: null, haploid, large-scale survey, synthetic complete medium (SDC), 30 deg PMID:30377286
- CAALFM_CR09560CA: null, homozygous diploid, systematic mutation set PMID:20543849; null, heterozygous diploid, large-scale survey PMID:17604452; null, haploid, large-scale survey, synthetic complete medium (SDC), 30 deg PMID:30377286
- CAALFM_CR06270WA: null, haploid, large-scale survey, synthetic complete medium (SDC), 30 deg PMID:30377286
- CAALFM_C303770CA: null, haploid, large-scale survey, synthetic complete medium (SDC), 30 deg PMID:30377286
- TOA2 (transcription initiation factor IIA subunit gamma): null, heterozygous diploid, large-scale survey PMID:17604452
- CAALFM_CR07200WA: null, haploid, large-scale survey, synthetic complete medium (SDC), 30 deg PMID:30377286
- MSC3: null, haploid, large-scale survey, synthetic complete medium (SDC), 30 deg PMID:30377286
- C1_02220C_A: null, heterozygous diploid, large-scale survey PMID:17604452; null, haploid, large-scale survey, synthetic complete medium (SDC), 30 deg PMID:30377286
- CAALFM_CR09330CA: repressible, homozygous diploid, large-scale survey, under repressive conditions PMID:34764269; null, haploid, large-scale survey, synthetic complete medium (SDC), 30 deg PMID:30377286; null, heterozygous diploid, large-scale survey PMID:17604452; 2 more
- RBR3: null, homozygous diploid, systematic mutation set PMID:20543849; repressible, homozygous diploid, large-scale survey, under repressive conditions PMID:34764269; null, haploid, large-scale survey, synthetic complete medium (SDC), 30 deg PMID:30377286
- TAF3: null, heterozygous diploid, large-scale survey PMID:17604452
- PHO4: null, homozygous diploid, classical genetics PMID:22253901; null, haploid, large-scale survey, synthetic complete medium (SDC), 30 deg PMID:30377286
- CAALFM_C703030WA: null, haploid, large-scale survey, synthetic complete medium (SDC), 30 deg PMID:30377286
- YPT7: null, heterozygous diploid, large-scale survey PMID:17604452; null, haploid, large-scale survey, synthetic complete medium (SDC), 30 deg PMID:30377286; repressible, homozygous diploid, large-scale survey, under repressive conditions PMID:34764269; 1 more
- RAD53: null, heterozygous diploid, large-scale survey PMID:17604452; null, homozygous diploid, classical genetics PMID:17182857; null, homozygous diploid, classical genetics PMID:38132782
- CAALFM_C113750CA: null, haploid, large-scale survey, synthetic complete medium (SDC), 30 deg PMID:30377286
- CAALFM_C603360CA (uncharacterized protein): null, haploid, large-scale survey, synthetic complete medium (SDC), 30 deg PMID:30377286
- SPS20: null, heterozygous diploid, large-scale survey PMID:17604452; null, haploid, large-scale survey, synthetic complete medium (SDC), 30 deg PMID:30377286; null, homozygous diploid, systematic mutation set PMID:20543849
- CAALFM_C111270WA (uncharacterized protein): null, haploid, large-scale survey, synthetic complete medium (SDC), 30 deg PMID:30377286
- YPT52: null, homozygous diploid, classical genetics PMID:23709183; null, heterozygous diploid, large-scale survey PMID:17604452; repressible, homozygous diploid, large-scale survey, under repressive conditions PMID:34764269; 1 more
- CAALFM_C503770CA: null, haploid, large-scale survey, synthetic complete medium (SDC), 30 deg PMID:30377286
- CAALFM_C504330WA: null, haploid, large-scale survey, synthetic complete medium (SDC), 30 deg PMID:30377286
- CAALFM_C407040WA: null, haploid, large-scale survey, synthetic complete medium (SDC), 30 deg PMID:30377286; null, heterozygous diploid, large-scale survey PMID:17604452; null, homozygous diploid, systematic mutation set PMID:20543849
- COX5: repressible, homozygous diploid, large-scale survey, under repressive conditions PMID:34764269
- CAALFM_CR01510CA: null, haploid, large-scale survey, synthetic complete medium (SDC), 30 deg PMID:30377286
- CAALFM_C107060CA: null, haploid, large-scale survey, synthetic complete medium (SDC), 30 deg PMID:30377286
- CAALFM_C105420WA: null, heterozygous diploid, large-scale survey PMID:17604452
- CAALFM_C105440CA: null, haploid, large-scale survey, synthetic complete medium (SDC), 30 deg PMID:30377286; null, homozygous diploid, systematic mutation set PMID:20543849
- FAA21: null, haploid, large-scale survey, synthetic complete medium (SDC), 30 deg PMID:30377286; null, heterozygous diploid, large-scale survey PMID:17604452
- CAALFM_C604300WA: null, haploid, large-scale survey, synthetic complete medium (SDC), 30 deg PMID:30377286
- SUS1: null, haploid, large-scale survey, synthetic complete medium (SDC), 30 deg PMID:30377286
- CAALFM_C503120WA: null, heterozygous diploid, large-scale survey PMID:17604452
- MNN4 (Mnn4p): null, heterozygous diploid, large-scale survey PMID:17604452; null, haploid, large-scale survey, synthetic complete medium (SDC), 30 deg PMID:30377286; null, homozygous diploid, classical genetics PMID:15271989; 3 more
- MNR2: null, haploid, large-scale survey, synthetic complete medium (SDC), 30 deg PMID:30377286
- CAALFM_C207690WA: null, haploid, large-scale survey, synthetic complete medium (SDC), 30 deg PMID:30377286
- POP2: null, homozygous diploid, classical genetics PMID:21299651; null, heterozygous diploid, large-scale survey PMID:17604452
- CAALFM_C502740WA: null, haploid, large-scale survey, synthetic complete medium (SDC), 30 deg PMID:30377286
- CAALFM_C501990WA: null, haploid, large-scale survey, synthetic complete medium (SDC), 30 deg PMID:30377286
- RRP15: null, heterozygous diploid, large-scale survey PMID:17604452
- CAALFM_C307430WA: null, haploid, large-scale survey, synthetic complete medium (SDC), 30 deg PMID:30377286; null, heterozygous diploid, large-scale survey PMID:17604452
- CAALFM_C209870WA: null, haploid, large-scale survey, synthetic complete medium (SDC), 30 deg PMID:30377286; null, homozygous diploid, systematic mutation set PMID:20543849
- TFB3: null, heterozygous diploid, large-scale survey PMID:17604452
- IMP2: null, haploid, large-scale survey, synthetic complete medium (SDC), 30 deg PMID:30377286; repressible, homozygous diploid, large-scale survey, under repressive conditions PMID:34764269
- REX2: null, heterozygous diploid, large-scale survey PMID:17604452; null, haploid, large-scale survey, synthetic complete medium (SDC), 30 deg PMID:30377286
- CAALFM_C503430WA: null, haploid, large-scale survey, synthetic complete medium (SDC), 30 deg PMID:30377286
- CAALFM_CR03410WA: null, haploid, large-scale survey, synthetic complete medium (SDC), 30 deg PMID:30377286
- SLX4: null, haploid, large-scale survey, synthetic complete medium (SDC), 30 deg PMID:30377286
- NAG3: null, homozygous diploid, classical genetics PMID:12076781; null, haploid, large-scale survey, synthetic complete medium (SDC), 30 deg PMID:30377286; null, homozygous diploid, classical genetics PMID:12589826; 1 more
- DUR32: null, haploid, large-scale survey, synthetic complete medium (SDC), 30 deg PMID:30377286
- CAALFM_C205220CA: null, haploid, large-scale survey, synthetic complete medium (SDC), 30 deg PMID:30377286; null, heterozygous diploid, large-scale survey PMID:17604452
- CAALFM_C602470WA: null, heterozygous diploid, large-scale survey PMID:17604452
- CAALFM_C700140CA: repressible, homozygous diploid, large-scale survey, under repressive conditions PMID:34764269; null, haploid, large-scale survey, synthetic complete medium (SDC), 30 deg PMID:30377286
- CAALFM_C111020WA: null, heterozygous diploid, large-scale survey PMID:17604452; null, homozygous diploid, systematic mutation set PMID:20543849; null, haploid, large-scale survey, synthetic complete medium (SDC), 30 deg PMID:30377286
- CAALFM_C600080CA: null, haploid, large-scale survey, synthetic complete medium (SDC), 30 deg PMID:30377286
- CAALFM_C402160CA: null, haploid, large-scale survey, synthetic complete medium (SDC), 30 deg PMID:30377286; repressible, homozygous diploid, large-scale survey, under repressive conditions PMID:34764269; null, heterozygous diploid, large-scale survey PMID:17604452
- CAALFM_C109430WA: null, heterozygous diploid, large-scale survey; null, homozygous diploid, systematic mutation set PMID:20543849; null, haploid, large-scale survey, synthetic complete medium (SDC), 30 deg PMID:30377286; 1 more
- CAALFM_C303780WA: null, haploid, large-scale survey, synthetic complete medium (SDC), 30 deg PMID:30377286
- PSO2: null, haploid, large-scale survey, synthetic complete medium (SDC), 30 deg PMID:30377286; null, homozygous diploid, classical genetics PMID:16950924; null, heterozygous diploid, classical genetics PMID:16950924
- HOL4: null, heterozygous diploid, large-scale survey PMID:17604452; null, haploid, large-scale survey, synthetic complete medium (SDC), 30 deg PMID:30377286
- CAALFM_C101510WA: null, haploid, large-scale survey, synthetic complete medium (SDC), 30 deg PMID:30377286
- CAALFM_CR09350CA: null, homozygous diploid, systematic mutation set PMID:20543849; null, heterozygous diploid, large-scale survey PMID:17604452; null, haploid, large-scale survey, synthetic complete medium (SDC), 30 deg PMID:30377286
- ADE12: null, heterozygous diploid, large-scale survey PMID:17604452
- C1_14520W_A: repressible, homozygous diploid, large-scale survey, under repressive conditions PMID:34764269; null, haploid, large-scale survey, synthetic complete medium (SDC), 30 deg PMID:30377286
- CAALFM_C403310CA: null, haploid, large-scale survey, synthetic complete medium (SDC), 30 deg PMID:30377286
- CDA2: null, haploid, large-scale survey, synthetic complete medium (SDC), 30 deg PMID:30377286; null, homozygous diploid, systematic mutation set PMID:20543849
- GLC3: null, haploid, large-scale survey, synthetic complete medium (SDC), 30 deg PMID:30377286
- ADA2: null, homozygous diploid, classical genetics PMID:16552442; null, homozygous diploid, classical genetics, insertion mutant, independent BWP17 deletion mutant and complemented strains also tested PMID:22359502; null, homozygous diploid, systematic mutation set PMID:15964282
- CAALFM_C402770CA: repressible, homozygous diploid, large-scale survey, under repressive conditions PMID:34764269; null, heterozygous diploid, large-scale survey PMID:17604452
- CAALFM_CR02440WA: repressible, homozygous diploid, large-scale survey, under repressive conditions PMID:34764269
- CAALFM_C102380CA: null, heterozygous diploid, large-scale survey PMID:17604452; repressible, homozygous diploid, large-scale survey, under repressive conditions PMID:34764269
- CAALFM_C300300WA: null, haploid, large-scale survey, synthetic complete medium (SDC), 30 deg PMID:30377286
- MSB1: null, haploid, large-scale survey, synthetic complete medium (SDC), 30 deg PMID:30377286
- AMS1: null, heterozygous diploid, large-scale survey PMID:17604452; null, haploid, large-scale survey, synthetic complete medium (SDC), 30 deg PMID:30377286
- RAD59: null, haploid, large-scale survey, synthetic complete medium (SDC), 30 deg PMID:30377286; null, homozygous diploid, classical genetics PMID:20206282
- VPS8 (CORVET complex membrane-binding subunit): null, haploid, large-scale survey, synthetic complete medium (SDC), 30 deg PMID:30377286
- ECS3: null, heterozygous diploid, large-scale survey PMID:17604452
- CAALFM_C501960CA: null, haploid, large-scale survey, synthetic complete medium (SDC), 30 deg PMID:30377286; null, heterozygous diploid, large-scale survey PMID:17604452
- CAALFM_CR10430CA (uncharacterized protein): null, heterozygous diploid, large-scale survey PMID:17604452
- SSA2: null, homozygous diploid, classical genetics PMID:16720580; null, haploid, large-scale survey, synthetic complete medium (SDC), 30 deg PMID:30377286
- FCY2: null, haploid, large-scale survey, synthetic complete medium (SDC), 30 deg PMID:30377286; null, heterozygous diploid, large-scale survey PMID:17604452; null, homozygous diploid, systematic mutation set PMID:20543849
- CAALFM_C101400CA: null, heterozygous diploid, large-scale survey PMID:17604452; null, haploid, large-scale survey, synthetic complete medium (SDC), 30 deg PMID:30377286
- PBS2: null, haploid, large-scale survey, synthetic complete medium (SDC), 30 deg PMID:30377286; null, heterozygous diploid, large-scale survey PMID:17604452; null, homozygous diploid, classical genetics PMID:15817773; 1 more
- CAALFM_C405160CA: null, haploid, large-scale survey, synthetic complete medium (SDC), 30 deg PMID:30377286
- CAALFM_C100980WA: null, haploid, large-scale survey, synthetic complete medium (SDC), 30 deg PMID:30377286
- SEC62: null, heterozygous diploid, large-scale survey PMID:17604452
- FZO1: null, homozygous diploid, classical genetics PMID:23979757; null, heterozygous diploid, large-scale survey PMID:17604452
- ECM7: repressible, homozygous diploid, large-scale survey, under repressive conditions PMID:34764269; null, homozygous diploid, systematic mutation set PMID:20543849; null, haploid, large-scale survey, synthetic complete medium (SDC), 30 deg PMID:30377286
- CAALFM_C402720CA: null, homozygous diploid, systematic mutation set PMID:20543849; null, haploid, large-scale survey, synthetic complete medium (SDC), 30 deg PMID:30377286
- PFK2 (6-phosphofructokinase subunit beta): null, haploid, large-scale survey, synthetic complete medium (SDC), 30 deg PMID:30377286
- CAALFM_C109810WA (uncharacterized protein): null, heterozygous diploid, large-scale survey PMID:17604452; null, haploid, large-scale survey, synthetic complete medium (SDC), 30 deg PMID:30377286; null, homozygous diploid, systematic mutation set PMID:14663094
- CAALFM_C404560CA: null, haploid, large-scale survey, synthetic complete medium (SDC), 30 deg PMID:30377286
- SPF1 (ion-transporting P-type ATPase): null, homozygous diploid, systematic mutation set PMID:20543849; null, homozygous diploid, classical genetics PMID:22745267
- CRG1: null, heterozygous diploid, large-scale survey PMID:17604452; null, haploid, large-scale survey, synthetic complete medium (SDC), 30 deg PMID:30377286
- CRD2: null, haploid, large-scale survey, synthetic complete medium (SDC), 30 deg PMID:30377286
- BDF1: null, heterozygous diploid, large-scale survey PMID:17604452
- CAALFM_C700300WA: null, heterozygous diploid, large-scale survey PMID:17604452; null, haploid, large-scale survey, synthetic complete medium (SDC), 30 deg PMID:30377286
- CAALFM_CR04870CA: null, homozygous diploid, classical genetics PMID:19289605; null, haploid, large-scale survey, synthetic complete medium (SDC), 30 deg PMID:30377286
- BIO2: null, haploid, large-scale survey, synthetic complete medium (SDC), 30 deg PMID:30377286
- APG7: null, haploid, large-scale survey, synthetic complete medium (SDC), 30 deg PMID:30377286; null, heterozygous diploid, large-scale survey PMID:17604452; null, homozygous diploid, systematic mutation set PMID:14663094
- END3: null, heterozygous diploid, large-scale survey PMID:17604452; null, homozygous diploid, classical genetics PMID:35234488
- LET2: null, heterozygous diploid, classical genetics PMID:6757662
- C6_00450C_A: null, homozygous diploid, systematic mutation set PMID:14663094
- PGA15: null, haploid, large-scale survey, synthetic complete medium (SDC), 30 deg PMID:30377286; repressible, homozygous diploid, large-scale survey, under repressive conditions PMID:34764269
- CAALFM_CR10400WA (peptide alpha-N-acetyltransferase complex A subunit): null, heterozygous diploid, large-scale survey PMID:17604452; null, haploid, large-scale survey, synthetic complete medium (SDC), 30 deg PMID:30377286
- ATP18: null, haploid, large-scale survey, synthetic complete medium (SDC), 30 deg PMID:30377286; null, homozygous diploid, classical genetics PMID:33269392
- FMP29: null, haploid, large-scale survey, synthetic complete medium (SDC), 30 deg PMID:30377286
- ADE1: unspecified, unknown ploidy, classical genetics, later papers mention that this strain contains ade1-1 allele PMID:6754707; unspecified, unknown ploidy, classical genetics PMID:6358187; null, heterozygous diploid, large-scale survey PMID:17604452; 1 more
- CAALFM_CR04970CA (uncharacterized protein): null, haploid, large-scale survey, synthetic complete medium (SDC), 30 deg PMID:30377286
- SEN1: null, haploid, large-scale survey, synthetic complete medium (SDC), 30 deg PMID:30377286; null, heterozygous diploid, large-scale survey PMID:17604452; repressible, homozygous diploid, large-scale survey, under repressive conditions PMID:34764269
- ALG2: null, heterozygous diploid, large-scale survey PMID:17604452
- CTA1: repressible, homozygous diploid, large-scale survey, under repressive conditions PMID:34764269; null, homozygous diploid, classical genetics PMID:15664973; null, heterozygous diploid, classical genetics PMID:15664973; 2 more
- GAP6: null, heterozygous diploid, large-scale survey PMID:17604452; null, homozygous diploid, classical genetics PMID:28028545; null, haploid, large-scale survey, synthetic complete medium (SDC), 30 deg PMID:30377286
- FIG1: null, haploid, large-scale survey, synthetic complete medium (SDC), 30 deg PMID:30377286; null, homozygous diploid, systematic mutation set PMID:20543849
- AUT4: null, haploid, large-scale survey, synthetic complete medium (SDC), 30 deg PMID:30377286; null, heterozygous diploid, large-scale survey PMID:17604452
- MNN15: null, homozygous diploid, classical genetics PMID:23886038; null, haploid, large-scale survey, synthetic complete medium (SDC), 30 deg PMID:30377286; null, homozygous diploid, systematic mutation set PMID:20543849
- CHS6: null, haploid, large-scale survey, synthetic complete medium (SDC), 30 deg PMID:30377286
- CAALFM_C205530CA: repressible, homozygous diploid, large-scale survey, under repressive conditions PMID:34764269
- CAALFM_C700910CA: null, haploid, large-scale survey, synthetic complete medium (SDC), 30 deg PMID:30377286; null, homozygous diploid, systematic mutation set PMID:20543849
- MCA1: null, heterozygous diploid, large-scale survey PMID:17604452; null, haploid, large-scale survey, synthetic complete medium (SDC), 30 deg PMID:30377286; null, homozygous diploid, classical genetics PMID:19049890
- ISU1: repressible, homozygous diploid, large-scale survey, under repressive conditions PMID:34764269; null, heterozygous diploid, large-scale survey PMID:17604452
- ASR2: null, haploid, large-scale survey, synthetic complete medium (SDC), 30 deg PMID:30377286
- MTLALPHA2: null, homozygous diploid, classical genetics, strain is an a/alpha heterozygote PMID:17555440; null, homozygous diploid, classical genetics PMID:14622594
- CAALFM_C302090CA: null, heterozygous diploid, large-scale survey PMID:17604452; null, haploid, large-scale survey, synthetic complete medium (SDC), 30 deg PMID:30377286
- EHD3 (mitochondrial 37S ribosomal protein mS47): null, haploid, large-scale survey, synthetic complete medium (SDC), 30 deg PMID:30377286; null, heterozygous diploid, large-scale survey PMID:17604452; null, homozygous diploid, systematic mutation set PMID:20543849
- ARP7: null, heterozygous diploid, large-scale survey PMID:17604452
- CLD1: null, haploid, large-scale survey, synthetic complete medium (SDC), 30 deg PMID:30377286; null, heterozygous diploid, large-scale survey PMID:17604452
- LEU3: null, haploid, large-scale survey, synthetic complete medium (SDC), 30 deg PMID:30377286; null, homozygous diploid, classical genetics, insertion mutant, independent SN152 deletion mutant strain also tested PMID:22359502; repressible, homozygous diploid, large-scale survey, under repressive conditions PMID:34764269
- C7_03470W_A: null, haploid, large-scale survey, synthetic complete medium (SDC), 30 deg PMID:30377286
- MAF1: null, haploid, large-scale survey, synthetic complete medium (SDC), 30 deg PMID:30377286
- CAALFM_C503670CA: null, haploid, large-scale survey, synthetic complete medium (SDC), 30 deg PMID:30377286; null, heterozygous diploid, large-scale survey PMID:17604452
- CAALFM_CR04820WA: null, haploid, large-scale survey, synthetic complete medium (SDC), 30 deg PMID:30377286
- ERG13: null, heterozygous diploid, large-scale survey PMID:17604452
- FET33: null, heterozygous diploid, large-scale survey PMID:17604452; null, haploid, large-scale survey, synthetic complete medium (SDC), 30 deg PMID:30377286; null, homozygous diploid, classical genetics PMID:23579686
- SSY1: null, homozygous diploid, classical genetics PMID:14871944; null, heterozygous diploid, classical genetics PMID:14871944; null, haploid, large-scale survey, synthetic complete medium (SDC), 30 deg PMID:30377286; 2 more
- CAALFM_C111120CA: null, haploid, large-scale survey, synthetic complete medium (SDC), 30 deg PMID:30377286
- WSC4 (Wsc4p): null, haploid, large-scale survey, synthetic complete medium (SDC), 30 deg PMID:30377286
- LSM7: repressible, heterozygous diploid, large-scale survey PMID:38980041
- PGA13 (Pga13p): repressible, homozygous diploid, large-scale survey, under repressive conditions PMID:34764269; null, haploid, large-scale survey, synthetic complete medium (SDC), 30 deg PMID:30377286; null, homozygous diploid, systematic mutation set PMID:20543849; 1 more
- CAALFM_C601480WA: null, haploid, large-scale survey, synthetic complete medium (SDC), 30 deg PMID:30377286
- CHD1: null, heterozygous diploid, large-scale survey PMID:17604452; null, haploid, large-scale survey, synthetic complete medium (SDC), 30 deg PMID:30377286
- ENG1: null, homozygous diploid, systematic mutation set PMID:20543849; null, heterozygous diploid, large-scale survey PMID:17604452; null, homozygous diploid, classical genetics PMID:16328626; 2 more
- CAALFM_C404230WA: null, heterozygous diploid, large-scale survey PMID:17604452; null, haploid, large-scale survey, synthetic complete medium (SDC), 30 deg PMID:30377286
- CAALFM_C702470CA: null, haploid, large-scale survey, synthetic complete medium (SDC), 30 deg PMID:30377286; null, heterozygous diploid, large-scale survey PMID:17604452
- NDH51: null, heterozygous diploid, large-scale survey PMID:17604452; null, homozygous diploid, classical genetics PMID:12081465; null, heterozygous diploid, classical genetics PMID:12081465
- FTR1 (high-affinity iron permease): null, haploid, large-scale survey, synthetic complete medium (SDC), 30 deg PMID:30377286; null, heterozygous diploid, large-scale survey PMID:17604452; null, homozygous diploid, classical genetics PMID:10807578
- HGH1: null, haploid, large-scale survey, synthetic complete medium (SDC), 30 deg PMID:30377286; null, heterozygous diploid, large-scale survey PMID:17604452
- OPT7: null, haploid, large-scale survey, synthetic complete medium (SDC), 30 deg PMID:30377286; null, homozygous diploid, systematic mutation set PMID:20543849
- TIP41: null, homozygous diploid, classical genetics PMID:26851402; null, haploid, large-scale survey, synthetic complete medium (SDC), 30 deg PMID:30377286
- RNY11: null, heterozygous diploid, large-scale survey PMID:17604452; null, haploid, large-scale survey, synthetic complete medium (SDC), 30 deg PMID:30377286
- TPO2: null, haploid, large-scale survey, synthetic complete medium (SDC), 30 deg PMID:30377286
- GDH2: null, haploid, large-scale survey, synthetic complete medium (SDC), 30 deg PMID:30377286; null, homozygous diploid, classical genetics PMID:30992998; null, homozygous diploid, classical genetics PMID:37917600; 1 more
- APS1: repressible, homozygous diploid, large-scale survey, under repressive conditions PMID:34764269; null, haploid, large-scale survey, synthetic complete medium (SDC), 30 deg PMID:30377286; null, heterozygous diploid, large-scale survey PMID:17604452
- CAALFM_C201250WA: null, haploid, large-scale survey, synthetic complete medium (SDC), 30 deg PMID:30377286
- PTR2: null, homozygous diploid, classical genetics PMID:23376942; null, haploid, large-scale survey, synthetic complete medium (SDC), 30 deg PMID:30377286; null, heterozygous diploid, large-scale survey PMID:17604452
- SGF11: null, haploid, large-scale survey, synthetic complete medium (SDC), 30 deg PMID:30377286; repressible, homozygous diploid, large-scale survey, under repressive conditions PMID:34764269
- IHD1: null, homozygous diploid, systematic mutation set PMID:14663094; null, homozygous diploid, classical genetics PMID:18765290; null, haploid, large-scale survey, synthetic complete medium (SDC), 30 deg PMID:30377286; 1 more
- CAALFM_C106120CA: null, haploid, large-scale survey, synthetic complete medium (SDC), 30 deg PMID:30377286
- CAALFM_C602800WA: null, heterozygous diploid, large-scale survey PMID:17604452; null, haploid, large-scale survey, synthetic complete medium (SDC), 30 deg PMID:30377286
- CAALFM_C504610WA: null, haploid, large-scale survey, synthetic complete medium (SDC), 30 deg PMID:30377286
- CAALFM_C701650WA: null, heterozygous diploid, large-scale survey PMID:17604452
- OST6: null, haploid, large-scale survey, synthetic complete medium (SDC), 30 deg PMID:30377286
- CAALFM_C402200CA: null, haploid, large-scale survey, synthetic complete medium (SDC), 30 deg PMID:30377286
- CAALFM_C103840WA: null, haploid, large-scale survey, synthetic complete medium (SDC), 30 deg PMID:30377286
- CAALFM_C206790WA: null, heterozygous diploid, large-scale survey PMID:17604452; null, haploid, large-scale survey, synthetic complete medium (SDC), 30 deg PMID:30377286
- TIP120: null, haploid, large-scale survey, synthetic complete medium (SDC), 30 deg PMID:30377286; null, homozygous diploid, systematic mutation set PMID:20543849; null, homozygous diploid, classical genetics PMID:22080453; 2 more
